Organism: Dictyostelium discoideum
Source: Gene Ontology annotations
Aspect: cellular component
Evidence codes: IEA electronic annotation

Genes annotated directly (3):
- gemin1 (component of gems 1): located in, IEA
- gemin2 (component of gems 2): located in, IEA
- gemin5 (component of gems 5): located in, IEA

GO term: Gemini of Cajal bodies
Nuclear bodies frequently found near or associated with Cajal bodies (also called coiled bodies or CBs). Gemini of coiled bodies, or 'gems', are similar in size and shape to CBs, and often indistinguishable under the microscope. Unlike CBs, gems do not contain small nuclear ribonucleoproteins (snRNPs); they contain a protein called survivor of motor neurons (SMN) whose function relates to snRNP biogenesis. Gems are believed to assist CBs in snRNP biogenesis, and to play a role in the etiology of spinal muscular atrophy (SMA).
Identifier: GO:0097504
Synonyms: Gemini of coiled bodies; Gems
Parent terms: is a nuclear body
